Organism: Homo sapiens
Source: DisGeNET, curated associations
Class: Neoplastic Process

Associated genes (8):
- MMP9 (matrix metallopeptidase 9): score 0.32; CTD; 1 papers
- MMP2 (matrix metallopeptidase 2): score 0.31; CTD; 1 papers
- PLAU (plasminogen activator, urokinase): score 0.31; CTD; 1 papers
- PLOD2 (procollagen-lysine,2-oxoglutarate 5-dioxygenase 2): score 0.30; CTD; 1 papers
- PTGS2 (prostaglandin-endoperoxide synthase 2): score 0.30; CTD; 1 papers
- TGFBR2 (transforming growth factor beta receptor 2): score 0.30; CTD; 1 papers
- NCOA3 (nuclear receptor coactivator 3): score 0.30; CTD; 1 papers
- BAP1 (BRCA1 associated deubiquitinase 1): score 0.30; CTD; 1 papers

Disease: Bone neoplasms
UMLS: C0005967
